GNPDA1
Homo sapiens, miEAA, NPInter mature

microRNAs (59):
hsa-miR-30c-1-3p hsa-miR-4311 hsa-miR-320c hsa-miR-200c-3p hsa-miR-23b-3p hsa-miR-516a-3p hsa-miR-27b-3p hsa-miR-889-3p hsa-miR-890 hsa-miR-23c hsa-miR-422a hsa-miR-92a-1-5p hsa-miR-23a-3p hsa-miR-1290 hsa-miR-2113 hsa-miR-500a-3p hsa-miR-7-2-3p hsa-miR-876-3p hsa-miR-3190-5p hsa-miR-128-3p hsa-miR-30e-3p hsa-miR-32-3p hsa-miR-4325 hsa-miR-25-3p hsa-miR-130a-3p
hsa-miR-3185 hsa-miR-30d-3p hsa-miR-378b hsa-miR-30b-3p hsa-miR-605-5p hsa-miR-30a-3p hsa-miR-363-3p hsa-miR-3074-3p hsa-miR-320b hsa-miR-1243 hsa-miR-556-3p hsa-miR-638 hsa-miR-502-3p hsa-miR-320d hsa-miR-3167 hsa-miR-516b-3p hsa-miR-3202 hsa-miR-1279 hsa-miR-429 hsa-miR-3121-3p hsa-miR-200b-3p hsa-miR-361-3p hsa-miR-378c hsa-miR-320a-3p hsa-miR-640
hsa-miR-1252-5p hsa-miR-633 hsa-miR-1246 hsa-miR-4312 hsa-miR-7-1-3p hsa-miR-367-3p hsa-miR-378a-3p hsa-miR-1287-5p hsa-miR-92b-3p
